HP_WEAKNESS_OF_MUSCLES_OF_RESPIRATION
Homo sapiens, MSigDB 2026.2.Hs, Human Phenotype Ontology

Weakness of muscles of respiration. Reduced function of the muscles required to generate subatmospheric pressure in the thoracic cavity during breathing: the diaphragm, the external intercostal and the interchondral part of the internal intercostal muscles. [https://orcid.org/0000-0002-0736-9199]

Exact source: HP:0004347

Members (121):
ALAD, CNTN1, MT-TN, MGME1, GIPC1, DOK7, ERGIC1, SURF1, BICD2, SCO1, TARDBP, RNU6ATAC, MYH7, DYSF, GABRA3, MT-TL1, VCP, MATR3, HNRNPA1, ACTA1, SELENON, CACNA1S, POLG, AGTPBP1, SYNE2,
RFC4, GFPT1, MAP3K20, CCDC174, TPM2, PLEKHG5, LAMA2, MTMR14, MPZ, KCNE3, ORAI1, TRIP4, MFN2, HACD1, DMD, DES, MYOT, GAA, MPV17, ACOX1, ITGA7, SMPX, NOTCH2NLC, LMOD3, PPOX,
AIFM1, TACO1, CHRNE, COX6B1, SYT2, DYM, ABCD3, EMD, MORC2, GLE1, LRP12, TNPO3, MT-TL2, HMBS, COLQ, POMK, RRM2B, BIN1, KCNJ18, CFL2, SCYL2, NEB, MB, MUSK, SCO2,
YARS2, RYR1, MYL1, MYF6, NUTM2B-AS1, COX10, LMNA, COL12A1, KLHL41, KBTBD13, MYL2, ERBB4, RILPL1, TNNT1, CPOX, FLNC, COA8, SUCLA2, TK2, COL6A2, SCN4A, CHRNA1, PAX7, HNRNPA2B1, TPI1,
HMGCR, COL6A3, FHL1, MYPN, SPG11, COL6A1, RNASEH1, SYNE1, ASAH1, UBA1, CHAT, DNM2, TTN, FASTKD2, CRYAB, COL25A1, TMEM43, COX15, TPM3, SLC25A4, MT-TS1
